Organism: Homo sapiens
Source: Harmonizome dataset GO Biological Process Annotations 2025
Set type: biological process
Association: gene-biological process associations from curated gene annotations
Measurement: association by literature curation

Genes (18):
LYN BST2 MAPK1 GPNMB JAK2 CSF2RB IL5RA OCSTAMP MAPK3 NMBR CSF1R CSF1 IL12A CSF2RA CSF2 PTK2 IL34 IL12B

Set: positive regulation of leukocyte proliferation
Any process that activates or increases the frequency, rate or extent of leukocyte proliferation. (Gene Ontology, GO_0070665)
Link: http://amigo.geneontology.org/amigo/term/GO:0070665
